DisGeNET
Organism: Homo sapiens
Source: Enrichr
Each entry lists genes associated with a disease.

## Valvular disease
Genes: MMP2, NPPB, TIMP1, TIMP2, MMP9

## Varicella Zoster Virus Infection
Genes: IFNG, HLA-DQB1, IDE, FAM3B, HLA-DRB1

## Vascular fragility
Genes: PKD1, FLII, ITGAM, FLI1, RAMP2

## Vascular ring
Genes: CREBBP, CRP, EP300, ELN, GPER1, PIK3R2

## Vasculitic neuropathy
Genes: IL6, CSF2, SERPING1, MT-CO2, LAMC2, ICOS, PGF, PTGS2

## Vasogenic Brain Edema
Genes: PLAU, TNF, NOS2, S100B, MMP9, MYL9, MYLK

## Vasogenic Cerebral Edema
Genes: PLAU, TNF, NOS2, S100B, MMP9, MYL9, MYLK

## Vasospasm, Intracranial
Genes: S100A1, HMOX1, S100A6, CCL2, PLAT, S100A4, S100B

## Vegetative State
Genes: CDR1, TRBV20OR9-2, BDNF, NAGA, CDR3, RUNX1T1

## Velopharyngeal Insufficiency
Genes: DGCR2, RAI1, TBX1, SF3B4, DGCR8, DGCR6, ESS2, TP63

## Velopharyngeal dysfunction
Genes: DGCR2, RAI1, TBX1, SF3B4, DGCR8, DGCR6, ESS2, TP63

## Venous Infarction, Brain
Genes: GPR17, CYBB, PLAT, FGF2, SIRT1

## Venous Insufficiency
Genes: P2RX5, F13A1, NDP, PTEN, ATP7A, AGGF1

## Venous retinal branch occlusion
Genes: MTHFR, VHL, AGTR1, BCL2, CCL2, TNF, CYBA, VEGFA

## Ventricular Remodeling
Genes: SMAD3, TGFB1, SMAD2, NOS1, ADRA1A

## Ventricular dilatation (disorder)
Genes: ACE, VCP, SLC3A2, REN, TTN, GH1

## Ventricular preexcitation
Genes: TBX2, LAMP2, PRKAG2, APRT, TBX3

## Ventricular tachycardia, polymorphic
Genes: RYR2, HCN4, ATXN2, KCNQ1, SCN5A, CASQ2, KCNJ2, KCNH2

## Vertebral wedging
Genes: IFITM5, FKBP10, NPR2, PTCH2, SUFU, PTCH1

## Vertex Headache
Genes: CSF3, IL6, IFNA2, OXT, GNRH1

## Vertical gaze palsy
Genes: NPC2, ACOX2, SYNJ1, DCTN1, NPC1, SQSTM1

## Vertical supranuclear gaze palsy
Genes: ATP13A1, NPC2, ACOX2, DCTN1, NPC1, SQSTM1

## Very Low Birth Weight
Genes: NQO1, GHR, IL6, HSPA8, AGTR1, CD14, HSPA1B

## Vipoma
Genes: SST, SMAD4, IFNA1, VIP, MEN1

## Viral gastroenteritis due to Rotavirus
Genes: HPGDS, GSTK1, MARCHF6, SLCO6A1, FUT2, PRSS57

## Viral hepatitis, type G
Genes: ERVK-6, GGTLC1, LEP, ERVW-1, GPT, UBE2B, LOC102724197

## Virchow's node (disorder)
Genes: CCND1, MIR195, AGR2, ESR1, NFKB1

## Vision Disability
Genes: TSEN34, ATXN7, TTPA, CLN6, TSEN2, TSEN54

## Vision Disorders
Genes: TSEN34, ATXN7, TTPA, CLN6, TSEN2, TSEN54

## Visual Pathway Glioma
Genes: CXCR4, NF1, BRAF, MTOR, MAP2K7

## Visual disturbance
Genes: ABCB1, MTRR, TIMM8A, SHMT1, VPS13B

## Visually threatening diabetic retinopathy
Genes: MIR126, CXCL12, LTA, TNF, GRB2, VEGFA, MIR146A

## Vitamin D measurement
Genes: HAL, SEC23A, AMDHD1, CYP2R1, PDE3B, GC, NADSYN1

## Vitamin D-resistant rickets
Genes: PTH, VDR, CYP24A1, FGF23, RELB

## Vitamin Deficiency
Genes: PTPA, MTRR, MTHFR, PRL, PSEN1, F2, APOB

## Vitreoretinopathy
Genes: VCAN, FZD4, CAPN5, LRP5, VEGFA

## Vitreous Hemorrhage
Genes: PROC, RB1, FZD4, CAPN5, LRP5, BEST1

## Vocal cord paresis in severe cases
Genes: SLC5A7, MFN2, TRPV4, GDAP1, LONP1

## Voice Fatigue
Genes: NR4A2, HSPG2, SNCAIP, SYNJ1, DNAJC6, SLC52A3, TRIM37, DCTN1

## Von Willebrand disease, platelet type
Genes: PRB2, VWF, ITGA2B, GP1BA, GPI

